Organism: Homo sapiens
Source: Probes & Drugs

Targets (4):
- AMPC: biochemical pActivity 6.2
- NOD1 (nucleotide binding oligomerization domain containing 1): biochemical pActivity 5.85; cellular pActivity 5.95
- NOD2 (nucleotide binding oligomerization domain containing 2): cellular pActivity 6.24
- TNF (tumor necrosis factor): biochemical pActivity 5.46

Compound: PD119385
